Organism: Danio rerio
Source: Gene Ontology annotations
Aspect: cellular component
Evidence codes: IBA biological aspect of ancestor; IEA electronic annotation

Genes annotated directly (1):
- bptf (bromodomain PHD finger transcription factor): part of, IEA; IBA

GO term: NURF complex
An ISWI complex that contains an ATPase subunit of the ISWI family (SNF2L in mammals), a NURF301 homolog (BPTF in humans), and additional subunits, though the composition of these additional subunits varies slightly with species. NURF is involved in regulation of transcription from TRNA polymerase II promoters.
Identifier: GO:0016589
Synonyms: nucleosome remodeling factor complex
Parent terms: is a ISWI-type complex
